CYC8 (transcription regulator CYC8)
Saccharomyces cerevisiae, TFLink, small- and large-scale evidence

Targets (16):
BAP2, BAP3, DAN1, DIP5, FBP1, GNP1, GRE2, LYP1, MUP1, PAU23, PAU24, TAT1, TAT2, TIR1, TIR2, TIR4
